# myeloid neoplasm

Organism: Homo sapiens
Source: Rat Genome Database disease ontology annotations
Evidence codes: EXP inferred from experiment; IAGP association of genotype and phenotype; IEP expression pattern; IMP mutant phenotype; ISO sequence orthology; TAS traceable author statement

A bone marrow cancer that is formed of any one of the bone marrow cells belonging to the granulocytic (neutrophil, eosinophil, basophil), monocytic/macrophage, erythroid, megakaryocytic and mast cell lineages.

Genes annotated directly (35):
- AKR1C3 (aldo-keto reductase family 1 member C3): ISO PMID:1665987
- ALOX12 (arachidonate 12-lipoxygenase, 12S type): TAS PMID:12432922
- ATG2B (autophagy related 2B): EXP from CTD PMID:26280900
- BCR (BCR activator of RhoGEF and GTPase): EXP from CTD PMID:22875613
- CALR (calreticulin): EXP from CTD PMID:29047144
- CBL (Cbl proto-oncogene): IAGP from ClinVar PMID:17446348; IAGP PMID:22315494 | disease progression, IAGP PMID:19387008; ISO PMID:20951944
- CD36 (CD36 molecule (CD36 blood group)): IEP PMID:12479587
- DNMT3A (DNA methyltransferase 3 alpha): IAGP from ClinVar PMID:25363760
- EGR1 (early growth response 1): ISO PMID:17420284
- ETV6 (ETS variant transcription factor 6): IAGP PMID:9044825
- F3 (coagulation factor III, tissue factor): treatment, IEP PMID:16959024
- FGFR1 (fibroblast growth factor receptor 1): EXP from CTD PMID:21936542; IMP PMID:12969958 | treatment, IMP PMID:15448205
- FGFR1OP2 (FGFR1 oncogene partner 2): EXP from CTD PMID:22875613
- FLT3 (fms related receptor tyrosine kinase 3): ISO PMID:17936561
- GFI1 (growth factor independent 1 transcriptional repressor): ISO PMID:22932805
- GFI1B (growth factor independent 1B transcriptional repressor): IEP PMID:19360458
- GPX1 (glutathione peroxidase 1): IAGP PMID:27077777
- GSKIP (GSK3B interacting protein): EXP from CTD PMID:26280900
- HSPA5 (heat shock protein family A (Hsp70) member 5): ISO PMID:21937694
- IGF1R (insulin like growth factor 1 receptor): EXP from CTD PMID:35568132
- IRF4 (interferon regulatory factor 4): ISO PMID:20585039
- IRF8 (interferon regulatory factor 8): ISO PMID:20585039
- JAK2 (Janus kinase 2): EXP from CTD PMID:22087750; IAGP PMID:23845539 | severity, IAGP PMID:15858187
- KRAS (KRas proto-oncogene, GTPase): ISO PMID:21451123
- MECOM (MDS1 and EVI1 complex locus): EXP from CTD PMID:29047144; IAGP PMID:9044825
- MPL (MPL proto-oncogene, thrombopoietin receptor): EXP from CTD PMID:29047144
- MTHFR (methylenetetrahydrofolate reductase): IAGP PMID:23107469
- NPM1 (nucleophosmin 1): ISO PMID:23226219
- NQO1 (NAD(P)H quinone dehydrogenase 1): ISO PMID:18829548
- NQO2 (N-ribosyldihydronicotinamide:quinone dehydrogenase 2): ISO PMID:12351651
- NRAS (NRAS proto-oncogene, GTPase): disease progression, ISO PMID:21586752
- RUNX1 (RUNX family transcription factor 1): ISO PMID:15784726
- TERT (telomerase reverse transcriptase): EXP from CTD PMID:29047144
- TP53 (tumor protein p53): EXP from CTD PMID:29370077
- ZMYM2 (zinc finger MYM-type containing 2): EXP from CTD PMID:22875613

Shown not to apply (1):
- JAK2 : no association, IAGP PMID:23845539

Further genes annotated to more specific terms (255):
SOD2, VWF, EPHX1, MT-TK, AURKA, PER1, IL7R, SH2B3, ERCC2, BAP1, MLF1, YTHDF1, PARP1, TNFRSF17, SPP1, RBP1, ATM, HK1, SAMHD1, LIG4, CRY1, AICDA, POLR1G, ERBB3, MIR92A1,
VEGFA, MGA, CDKN1B, WT1, DSG2, GSTM1, EZH2, H2AC17, MAPK14, TGFB1, ANTXR2, GATA1, FAS, LRRC56, IL1A, NFKBIA, LATS1, H3C1, GSTP1, ABL1, SIPA1, HRAS, CD46, CDK4, DNMT1,
TYMS, FCGR2A, CCND2, ERCC1, BNIP3, IGF2R, RECQL4, CREBBP, YAP1, XPO5, CFHR1, PF4, CUX1, IL1RN, SMAD4, XRCC5, TNF, CDKN2A, AKAP12, HLA-A, CSF3, CCND3, ARHGAP26, HLA-DQA1, XRCC4,
NOX1, PSORS1C2, IL4R, MIR27A, ITPKB, HMMR, AGT, HMOX1, CPB2, ALB, ERF, UMPS, MTR, MIR155, TNFRSF10A, ABCC2, H1-4, E2F1, TCF3, PECAM1, ABCG2, APOE, CRBN, DDX41, KDM5C,
ALKBH5, MCL1, TET2, RANBP2, CSF2, IL1B, MEFV, MST1R, EPOR, XRCC1, NCSTN, RAC2, EIF1AX, HSPB1, SETBP1, SRSF1, RBBP8, CHEK2, PDGFRB, NUP98, HCP5, KDM6A, FGG, MIR19A, CTLA4,
IFNA2, HES1, KMT2C, HLA-DQB1, NCOR2, H2AC16, CDKN2C, DNMT3B, SRC, FLT3LG, RRAS2, ESR2, PTPN11, TNFSF8, CSF3R, PIK3R2, PER2, XRCC3, NUAK1, H19, AFG2A, ELANE, FTO, BMAL1, TNFRSF13B,
MYB, DIS3, PPP2R1A, NONO, ICAM1, CA9, CYP3A5, CD40LG, TET3, CHI3L1, PRMT5, HBA1, PRTN3, IL6, ACE, CBX7, IL10, ULK4, BTG1, GSR, MPIG6B, ARID4A, MAF, GPX3, CHORDC1,
THPO, FGFR3, VPS45, GSTT1, TFRC, CCL2, USP15, BARD1, PER3, CAD, MDM2, BCL2L1, HOXB9, METTL14, CD86, MET, CDKN2B, B2M, DHODH, ASXL1, CCND1, ABCB1, YY1, CASP6, FAT1,
AKT1, HBB, TCN2, CYP1A1, PTHLH, RRAS, MIR320A, ALOX5, HDAC4, NF1, KMT2A, BCL2L10, MIR150, CD40, GAB2, CRKL, BIRC5, PDGFA, BMI1, FASLG, MTRR, BCL2, JAK3, RBSN, CRY2,
PRAME, IKZF1, GATA2, VCAM1, XDH, PON1, DIDO1, ROBO1, NOTCH1, METTL3, TRMT1, RXRA, BRAF, NOTCH2, PML, ENG, RB1, SPARC, FGF2, P2RY8, MIR17, STAT5A, HFE, ZRSR2, SGK1,
BCORL1, CCN1, CYP2C19, MUC1, PDGFB

Identifier: DOID:0070004
Synonyms: myeloid malignancy; myeloid tumor; myeloproliferative disorder; myeloproliferative disorders
Parent terms: is a bone marrow cancer
Child terms with annotated genes: chronic neutrophilic leukemia (1); erythroleukemia (13); myeloproliferative neoplasm (35); thrombocytosis (24); myelofibrosis (20); myelodysplastic/myeloproliferative neoplasm (28); chronic myeloid leukemia (84); Leukemoid Reaction (1); multiple myeloma (168)
